Organism: Homo sapiens
Source: TransmiR v3, ChIP-seq

Level 1: binding at a predicted promoter (1):
hsa-mir-12136

Level 2: binding at a promoter supported by high-throughput data (3):
- hsa-mir-1914
- hsa-mir-647
- hsa-mir-4485

Transcription factor: ZNF597 (zinc finger protein 597)
